# non-syndromic X-linked intellectual disability 96

Organism: Rattus norvegicus
Source: Alliance of Genome Resources disease annotations
Evidence codes: IEA electronic annotation

A non-syndromic X-linked intellectual disability characterized by mild to moderate intellectual disability that has material basis in hemizygous mutation in SYP on chromosome Xp11.23.

Associated genes (1):
- Syp (synaptophysin): implicated via orthology, IEA based on SYP (Hsa)

Identifier: DOID:0112035
Synonyms: INTELLECTUAL DISABILITY, X-LINKED 96; MRX96; XLID96; X-linked intellectual developmental disorder 96; X-linked mental retardation 96
Parent terms: is a non-syndromic X-linked intellectual disability; is a X-linked recessive disease
